Gene list: HP_APRAXIA
Species: Homo sapiens
Database: MSigDB 2026.2.Hs, Human Phenotype Ontology
Description: Apraxia. A defect in the understanding of complex motor commands and in the execution of certain learned movements, i.e., deficits in the cognitive components of learned movements. []
Exact source: HP:0002186

Members (234):
NOS3, IFT74, MYO9A, AFG3L2, TMEM216, SNX14, SMPD1, SLC2A1, STAG2, MYT1L, EPM2A, CEP41, NODAL, CRIPTO, TMEM231, TMEM237, SIX3, SPR, EEFSEC, CST3, PANK2, KICS2, PURA, PNKP, CHD1,
KRAS, MT-TL2, PIGO, PNPT1, SQSTM1, SALL4, TMEM138, INPP5E, CHN1, EXOSC3, GABBR2, FUS, ITPR1, LAMA1, MAPK1, PGAP2, TMEM106B, PMPCA, SYNJ1, B9D1, PDX1, SOX3, CLTC, B9D2, PEX6,
DMPK, CEP290, GLI2, CSF1R, SLC1A3, NKX2-1, PSEN2, CEP120, APOE, CHD3, HIVEP2, SORL1, PTCH1, MAP2K1, NPHP1, TPP1, ARPC4, SLC6A8, MKS1, GBA1, ADGRG1, TCTN2, CDKL5, AARS2, KCNJ11,
OFD1, PIBF1, MAFB, YME1L1, CWF19L1, SPART, ABCC8, HMBS, PIGW, UBE3A, GALK1, TYROBP, FA2H, AHI1, COG8, PLCH1, CACNA1G, PTEN, GCK, ATXN2, GRID2, MAP2K2, HECTD4, CRKL, APP,
ATP1A2, ATP6AP2, CCT3, PI4KA, PRNP, SCN2A, STAT3, C9orf72, PIGY, UFC1, KATNIP, ZC4H2, SUFU, ARMC9, MRE11, MED13, TOMM40, RNU6ATAC, SHH, ABCD1, XRCC4, XRCC1, FOXP1, TBK1, FOXG1,
DLL1, TUBB4A, TMEM107, GRN, RAI1, IFT172, TCTN1, NTNG1, USP7, TOGARAM1, CHCHD10, RNF135, PSEN1, ZIC2, CSPP1, PIK3R5, FOXH1, CEP104, DISP1, PIGL, NUP54, TMEM218, BRAF, LSM7, STUB1,
RORA, TREM2, TARDBP, CDON, PEX10, KIAA0753, HTRA1, GRIN2A, TMEM67, TREX1, CC2D2A, FGF8, BLTP1, KCNH1, RHOBTB2, VCP, SLC9A6, FGFR1, HYLS1, ATP1A3, CACNA1A, TNR, GAS1, SH2B1, PACS1,
DDOST, TRAPPC11, POU4F1, TCTN3, MECP2, TGIF1, PLA2G6, CBY1, PEX2, ARL3, NPTX1, TUBA1A, UNC13A, PDE6D, FDXR, PIGV, SRPX2, MAST1, KDM6B, CHMP2B, SPG21, RPS6KC1, RPGRIP1L, TOE1, ARL13B,
STIL, H4C11, PRKAR1B, APTX, NONO, DLAT, GPAA1, EBF3, PLP1, NOTCH3, TTC19, MAPT, SMC1A, BCR, SRCAP, KIAA0586, SETX, TUBB3, CPLANE1, SLC25A15, KDM1A, FOXP2, GALT, MAU2, PGAP3,
TAF4, VPS11, TUBB2B, TBP, SLC30A9, ATP13A2, NGLY1, TIMM8A, INS
